Organism: Drosophila melanogaster
Source: FlyEnrichr library GO Molecular Function 2018
Set type: genes annotated to a Gene Ontology molecular function

Genes (26):
His3:CG33809, His3:CG33812, His3:CG33830, His3:CG33806, His3:CG33827, His3:CG33863, His3, His3:CG33821, His3:CG33854, His3:CG33815, His3:CG33824, His3:CG33866, His3:CG33836, Ssrp, His3:CG33842, His3:CG33860, His3:CG33839, cid, His3:CG31613, His3:CG33818, His3:CG33803, His3:CG33857, His3:CG33851, His3:CG33848, His3:CG33845,
His3:CG33833

Set: nucleosomal DNA binding (GO:0031492)
